Organism: Homo sapiens
Source: Harmonizome dataset GeneRIF Biological Term Annotations
Set type: biological term
Association: gene-biological term associations from literature-supported statements describing functions of genes
Measurement: association by literature curation

Genes (8):
NPM1, CDA, RAD51, NRAS, SLC29A1, DCK, CHEK1, BRCA1

Gene list: cytarabine
A pyrimidine nucleoside in which cytosine is attached to D-arabinofuranose via a beta-N(1)-glycosidic bond. (Chemical Entities of Biological Interest Ontology, CHEBI_28680)
